GO term: negative regulation of axon extension
Species: Bos taurus
Database: Gene Ontology annotations
Description: Any process that stops, prevents, or reduces the frequency, rate or extent of axon outgrowth.
Identifier: GO:0030517
Synonyms: down regulation of axon extension; down-regulation of axon extension; downregulation of axon extension
Parent terms: is a negative regulation of cell growth; is a regulation of axon extension; is a negative regulation of developmental growth; is a negative regulation of axonogenesis
Regulates: negatively regulates axon extension
Aspect: biological process
Evidence codes: IBA biological aspect of ancestor; IEA electronic annotation; ISS sequence or structural similarity

Genes annotated directly (2):
- CDKL3 (cyclin dependent kinase like 3): involved in, IBA
- MT3 (metallothionein 3): involved in, ISS; IEA

Genes annotated directly: involved in, IEA (5):
MAP2, PTPRS, DIP2B, RTN4, SEMA3G
